# cone-rod dystrophy

Organism: Danio rerio
Source: Alliance of Genome Resources disease annotations
Evidence codes: IEA electronic annotation; TAS traceable author statement

A retinal degeneration that characterized by progressive deterioration of the cone and rod photoreceptor cells.

Associated genes (8):
- atxn7 (ataxin 7): implicated, TAS PMID:30445451
- crb1 (crumbs cell polarity complex component 1): implicated via orthology, IEA based on CRB1 (Hsa)
- eys (EGF-like photoreceptor maintenance factor): implicated, TAS (hzu4) PMID:28378834
- gnat2 (G protein subunit alpha transducin 2): implicated, TAS (w21) PMID:12533607
- pde6c (phosphodiesterase 6C, cGMP-specific, cone, alpha prime): implicated via orthology, IEA based on PDE6C (Hsa)
- rims2a (regulating synaptic membrane exocytosis 2a): implicated via orthology, IEA based on RIMS2 (Hsa)
- rims2b (regulating synaptic membrane exocytosis 2b): implicated via orthology, IEA based on RIMS2 (Hsa)
- unc119c (unc-119 lipid binding chaperone c): implicated, TAS PMID:27079236

Further genes annotated to more specific terms (34):
unc119a1, adam9a, unc119a2, guca1ab.1, gucy2f, prom1a, plrdgb, rx1, guca1aa, otx5, gucy2d, abca4b, poc1b, rpgrip1, pitpnm3, crx, ttll5, adam9b, cacna1fb, tlcd3ba, rlbp1a, rpgrb, cacna1fa, cdhr1a, rlbp1b,
prom1b, tlcd3bb, rpgra, dram2b, sema4ab, rab28, rx2, abca4a, cfap418

Identifier: DOID:0050572
Synonyms: cone-rod degeneration; cone rod degenerations; cone-rod dystrophies; cone-rod retinal dystrophies; cone rod retinal dystrophy; CORD
Parent terms: is a monogenic disease; is a fundus dystrophy; is a Hereditary Eye Diseases
Child terms with annotated genes: cone-rod dystrophy 14 (2); cone-rod dystrophy 21 (1); cone-rod dystrophy 22 (2); cone-rod dystrophy 24 (2); cone-rod dystrophy 2 (2); X-linked cone-rod dystrophy 3 (2); X-linked cone-rod dystrophy 1 (2); cone-rod dystrophy 5 (2); cone-rod dystrophy 6 (2); cone-rod dystrophy 3 (2); Newfoundland cone-rod dystrophy (2); cone-rod dystrophy 13 (1); cone-rod dystrophy 10 (1); cone-rod dystrophy 11 (2); cone-rod dystrophy 12 (2); cone-rod dystrophy 9 (2); cone-rod dystrophy 15 (1); cone-rod dystrophy 16 (1); cone-rod dystrophy 18 (1); cone-rod dystrophy 19 (1); cone-rod dystrophy 20 (1)
